Compound: PD229323
Species: Homo sapiens
Database: Probes & Drugs

Targets (4):
- CYP1A2 (cytochrome P450 family 1 subfamily A member 2): biochemical pActivity 5.3
- CYP3A4 (cytochrome P450 family 3 subfamily A member 4): biochemical pActivity 5.15
- CYP2D6 (cytochrome P450 family 2 subfamily D member 6 (gene/pseudogene)): biochemical pActivity 4.95
- CYP2C19 (cytochrome P450 family 2 subfamily C member 19): biochemical pActivity 5.45
